regulation of protein serine/threonine kinase activity
Homo sapiens, miEAA, miRPathDB GO Biological process mature

microRNAs (88):
hsa-let-7a-5p, hsa-let-7b-5p, hsa-let-7c-3p, hsa-let-7c-5p, hsa-let-7g-3p, hsa-miR-1-3p, hsa-miR-101-3p, hsa-miR-107, hsa-miR-125a-5p, hsa-miR-125b-5p, hsa-miR-126-3p, hsa-miR-128-3p, hsa-miR-130a-3p, hsa-miR-132-3p, hsa-miR-133a-3p, hsa-miR-133b, hsa-miR-138-5p, hsa-miR-140-5p, hsa-miR-141-3p, hsa-miR-144-3p, hsa-miR-145-5p, hsa-miR-146a-5p, hsa-miR-152-3p, hsa-miR-155-5p, hsa-miR-15a-5p,
hsa-miR-15b-5p, hsa-miR-16-5p, hsa-miR-17-3p, hsa-miR-181a-5p, hsa-miR-181b-5p, hsa-miR-181c-5p, hsa-miR-182-5p, hsa-miR-185-5p, hsa-miR-193b-3p, hsa-miR-195-5p, hsa-miR-196b-5p, hsa-miR-198, hsa-miR-199a-3p, hsa-miR-199a-5p, hsa-miR-19a-3p, hsa-miR-200b-3p, hsa-miR-200c-3p, hsa-miR-202-3p, hsa-miR-203a-3p, hsa-miR-205-5p, hsa-miR-206, hsa-miR-21-5p, hsa-miR-214-3p, hsa-miR-22-3p, hsa-miR-221-3p,
hsa-miR-224-5p, hsa-miR-24-3p, hsa-miR-2467-5p, hsa-miR-26a-5p, hsa-miR-26b-5p, hsa-miR-27a-3p, hsa-miR-27b-3p, hsa-miR-29a-3p, hsa-miR-29b-3p, hsa-miR-31-5p, hsa-miR-3191-5p, hsa-miR-33a-5p, hsa-miR-33b-5p, hsa-miR-34a-5p, hsa-miR-378a-3p, hsa-miR-410-3p, hsa-miR-424-5p, hsa-miR-4260, hsa-miR-429, hsa-miR-451a, hsa-miR-4678, hsa-miR-486-3p, hsa-miR-493-3p, hsa-miR-494-3p, hsa-miR-497-5p,
hsa-miR-503-5p, hsa-miR-548m, hsa-miR-582-5p, hsa-miR-663a, hsa-miR-7-1-3p, hsa-miR-708-5p, hsa-miR-877-5p, hsa-miR-892b, hsa-miR-9-3p, hsa-miR-9-5p, hsa-miR-95-3p, hsa-miR-96-5p, hsa-miR-98-5p
